L-ascorbic acid binding
Caenorhabditis elegans, Gene Ontology annotations

Binding to L-ascorbic acid, (2R)-2-[(1S)-1,2-dihydroxyethyl]-4-hydroxy-5-oxo-2,5-dihydrofuran-3-olate; L-ascorbic acid is vitamin C and has co-factor and anti-oxidant activities in many species.

Identifier: GO:0031418
Synonyms: L-ascorbate binding; vitamin C binding
Parent terms: is a vitamin binding; is a carboxylic acid binding; is a monosaccharide binding; is a heterocyclic compound binding
Aspect: molecular function
Evidence codes: IEA electronic annotation

Genes annotated directly: enables, IEA (9):
- C14E2.4 (Fe2OG dioxygenase domain-containing protein)
- C17G10.1 (uS12 prolyl 3-hydroxylase)
- dpy-18 (Prolyl 4-hydroxylase subunit alpha-1)
- egl-9 (Hypoxia-inducible factor prolyl hydroxylase)
- let-268 (Procollagen-lysine,2-oxoglutarate 5-dioxygenase)
- phy-2 (Prolyl 4-hydroxylase subunit alpha-2)
- phy-3 (Fe2OG dioxygenase domain-containing protein)
- phy-4 (Fe2OG dioxygenase domain-containing protein)
- Y43F8B.19 (Fe2OG dioxygenase domain-containing protein)
